Organism: Homo sapiens
Source: Harmonizome dataset HPO Gene-Disease Associations
Set type: phenotype
Association: gene-phenotype associations by mapping disease genes to disease phenotypes
Measurement: association by data aggregation

Genes (12):
HSD17B10, SPAST, IGF1R, GNAS, ADA2, GRN, CACNA1A, PAK3, PDE11A, PRKAR1A, SUOX, AFF2

Gene set: agitation
Link: http://compbio.charite.de/hpoweb/showterm?id=HP:0000713
